# formaldehyde catabolic process

Organism: Candidozyma auris
Source: Gene Ontology annotations
Aspect: biological process
Evidence codes: IEA electronic annotation

The chemical reactions and pathways resulting in the breakdown of formaldehyde (methanal, H2C=O), the simplest aldehyde.

Genes annotated directly (1):
- CJI97_000562: acts upstream of or within, IEA

Identifier: GO:0046294
Synonyms: formaldehyde breakdown; formaldehyde catabolism; formaldehyde degradation; methanal catabolic process; methanal catabolism
Parent terms: is a small molecule catabolic process; is a aldehyde catabolic process; is a formaldehyde metabolic process; is a cellular detoxification of aldehyde
